Phenotype: Small thenar eminence
Species: Homo sapiens
Database: Human Phenotype Ontology gene annotations
Description: Underdevelopment of the thenar eminence with reduced palmar soft tissue mass surrounding the base of the thumb.
Identifier: HP:0001245
Synonyms: Decreased thenar eminence; Hypoplastic thenar eminences; Thenar hypoplasia; Thenar muscle hypoplasia
Parent terms: is a Abnormality of the thenar eminence

Genes with this phenotype in their diseases (13):
- DHRS3 (dehydrogenase/reductase 3): craniosynostosis-scoliosis syndrome (OMIM:621499, 1/1)
- EIF4A3 (eukaryotic translation initiation factor 4A3): Richieri Costa-Pereira syndrome (OMIM:268305, 20/24); Richieri Costa-Pereira syndrome (ORPHA:3102, frequent)
- EMILIN1 (elastin microfibril interfacer 1): neuronopathy, distal hereditary motor, autosomal dominant 10 (OMIM:620080, 2/4)
- FBXW11 (F-box and WD repeat domain containing 11): neurodevelopmental, jaw, eye, and digital syndrome (OMIM:618914, 2/7)
- FGD4 (FYVE, RhoGEF and PH domain containing 4): Charcot-Marie-Tooth disease type 4H (OMIM:609311, 2/6)
- FGFR2 (fibroblast growth factor receptor 2): LADD syndrome 1 (OMIM:149730)
- HOXA13 (homeobox A13): hand-foot-genital syndrome (OMIM:140000, 1/1)
- LEF1 (lymphoid enhancer binding factor 1): Ectodermal dysplasia 17 with or without limb malformations (OMIM:621224, 4/12)
- RAD51C (RAD51 paralog C): Fanconi anemia complementation group O (OMIM:613390, 1/3)
- RPS19 (ribosomal protein S19): Diamond-Blackfan anemia 1 (OMIM:105650, 7/10)
- SALL4 (spalt like transcription factor 4): IVIC syndrome (OMIM:147750, 4/19); Duane-radial ray syndrome (OMIM:607323, 9/10)
- TBX5 (T-box transcription factor 5): Holt-Oram syndrome (OMIM:142900, 42/55)
- TOP2B (DNA topoisomerase II beta): B-cell immunodeficiency, distal limb anomalies, and urogenital malformations (OMIM:609296, 6/7)
